ZNF546 (zinc finger protein 546)
Homo sapiens, ChEA3, Enrichr query co-occurrence library

Content: the 300 genes that most often appear with the factor in gene lists submitted for enrichment analysis

Co-occurring genes (299):
EGR1, NCOA3, CADPS2, ZNF780B, ZNF780A, AURKB, HOOK2, TRPS1, PCDHB16, DDR2, DPYSL2, HHAT, CCNG2, DLEC1, PDPK1, CXCL10, ZNF493, CTDSP2, FZD9, ZFP14, FGFR1, ZNF91, ARHGAP42, TP53INP1, PRKCSH,
FOS, LCOR, PHLDA1, ARRDC3, ZNF117, TET2, ZNF594, ZNF793, ZNF441, SLC7A11, HOOK3, NRCAM, LRIG1, BACE1, SRGAP1, SERPINB8, TTC28, NAPEPLD, DDIT4, DOCK10, SESN3, MAN1A1, TXNIP, COLEC11, PROS1,
ZNF585A, ZNF518A, BHLHE40, BAZ2B, KNL1, ZNF462, MTUS1, ASAP1, SETBP1, ZNF253, PRNP, FAT4, GDPD1, FMO4, PXDN, ABCB1, TCF7L2, ZNF175, CREBRF, TRAF3, TGFBR3, CEP126, BTG2, HOOK1, APOLD1,
PTP4A3, HECA, JUN, PKN1, ZNF43, TMT1A, CYP21A2, ZBTB20, PLPPR3, PIGU, NFIB, EFNA5, ZNF704, IFT70A, ATOSA, FANCA, ZC3H6, LPAR1, GNPDA1, FMN1, NBEA, MEGF9, ZNF763, IFT70B, RFX3,
PDE5A, TINAGL1, CHD6, MLF2, SYNE1, SLFN5, SPEF2, THBS1, NFIA, SOX5, MXD1, PDE3B, ZMAT1, HDAC9, FKBP5, ZNF846, CHAC1, EFCAB7, ID3, IL6ST, CDC42EP3, PRKACB, PGF, PDE8B, F2R,
LPP, IFIT3, ZNF107, ZNF627, LIFR, ATF7IP, CEP290, CPEB3, ZNF233, B3GALT2, KRCC1, DDX60, AKAP12, ABCA5, SLC8A1, ZNF566, GDF15, CXCR4, DENND1B, IGF1R, ZFP30, CPM, FEM1C, ZNF608, ZNF573,
PLA2G4A, SLC40A1, CPA4, NRP1, PLK2, IGFBP5, NEGR1, TRIM2, TMEM170B, IFIT2, ZNF226, ZNF248, ZNF221, MELTF, FBF1, IL6R, ZNF667, ZNF224, PCMTD1, ERRFI1, SYTL2, KLF2, FAM120C, BBX, BCL6,
ZNF507, ZNF429, ZEB2, TRIB3, TENT5C, BACH2, ZNF260, DAAM1, ITGB8, ZEB1, TLE4, ZNF420, ZNF432, SYNE2, DST, SERTAD4, CDK6, APBB2, ITPR2, FAM13A, FOSB, POLR1G, PYGO1, POPDC1, ANKRD36,
TNRC6B, CELSR1, PREPL, JAK2, ABLIM1, ATF3, PLCB4, VSIG2, CASD1, ZNF112, XRN1, SOCS2, TSC22D1, CFAP44, SEMA5A, FMN2, PGAP1, ANTXR2, DMTF1, PDE4D, METAP2, ZNF189, ZNF37A, IKZF2, AKT3,
TSPAN5, PDGFC, SOX6, DYNC2H1, TNFAIP3, EGLN3, PIK3R1, ADAMTS6, KLF6, PCDH9, RETREG1, NDRG1, ROBO2, ZNF234, BLTP1, TSHZ2, ICAM1, ATRX, PLXNC1, CITED2, REL, CEP97, TNFAIP8, CEMIP2, ZNF160,
ZNF33B, ZNF283, E2F2, MGAT4A, SLC30A7, DIXDC1, MBNL3, FAABTP, ATXN1, NCALD, LNPEP, DUSP12, ZNF827, ZNF596, ITM2C, DUSP19, LIMCH1, SORBS2, GSTA4, ESR1, RNF217, ARID5B, EGFR, NF1, MBOAT2,
TRIP11, FAM169A, TMEM117, TTC33, SENP7, MAP1B, SAMD9, CDKN1A, DNPEP, PPP1R15A, EFHC1, CSRNP3, SYT11, ZNF292, KLF4, AKAP9, ZNF235, ETS1, NCOA7, OSER1, KIF27, C1QTNF3, ZNF14, KLF12
